Organism: Homo sapiens
Source: MSigDB 2026.2.Hs, KEGG MEDICUS pathways

Members (12):
ABL1, AKT1, AKT2, AKT3, ARHGAP4, ROBO1, ROBO2, SLIT1, SLIT2, SRGAP1, SRGAP2, SRGAP3

Gene set: KEGG_MEDICUS_REFERENCE_SLIT_ROBO_SIGNALING_IN_NEURON
Pathway Definition from KEGG: SLIT1/2 == ROBO1/2 -> (SRGAP,ABL1,AKT). SLIT-ROBO signaling in neuron. Pathway ID: N01942. Pathway type: Reference. Pathway class: nt06546 IgSF CAM signaling.
Exact source: N01942
